Organism: Danio rerio
Source: ZFIN single-gene phenotypes, by affected structure or process
Aspect: zebrafish anatomy

Genes whose perturbation gives this phenotype (1):
- myf5 (myogenic factor 5): (absent) twu3Tg + MO1-myf5 ZDB-PUB-130905-15

Phenotype: copula
Pharyngeal arch cartilage that is ventral, median, and associated with more than one pharyngeal arch in the pharyngeal arch 3-7 skeleton. The copulae are the precursors of the basibranchials.
Identifier: ZFA:0001220
Synonyms: copulae
Parent terms: is a pharyngeal arch cartilage; part of pharyngeal arch 3-7 skeleton
